Organism: Mus musculus
Source: miEAA, MNDR precursor

microRNAs (43):
mmu-mir-10b, mmu-mir-127, mmu-mir-136, mmu-mir-143, mmu-mir-144, mmu-mir-146a, mmu-mir-148a, mmu-mir-155, mmu-mir-185, mmu-mir-190a, mmu-mir-193a, mmu-mir-196b, mmu-mir-203, mmu-mir-206, mmu-mir-215, mmu-mir-22, mmu-mir-223, mmu-mir-3071, mmu-mir-30a, mmu-mir-322, mmu-mir-337, mmu-mir-34a, mmu-mir-34c, mmu-mir-351, mmu-mir-3544,
mmu-mir-369, mmu-mir-376a, mmu-mir-376c, mmu-mir-378a, mmu-mir-379, mmu-mir-411, mmu-mir-434, mmu-mir-483, mmu-mir-485, mmu-mir-487b, mmu-mir-540, mmu-mir-543, mmu-mir-615, mmu-mir-677, mmu-mir-7075, mmu-mir-7083, mmu-mir-872, mmu-mir-92b

microRNA set: Sarcopenia
